iModulon: Maltose iModulon
Species: Escherichia coli K-12 MG1655
Database: iModulonDB, dataset precise1k
Regulator: MalT
Function: Maltose transport and catabolism
Category: Uncharacterized
Overlap with the known regulon: precision 89%, recall 100%
Method: independent component analysis of an RNA expression compendium
Expression variance explained: 0.71%

Member genes:
- malQ (b3416): 4-alpha-glucanotransferase [Carbohydrate transport and metabolism]
- malP (b3417): maltodextrin phosphorylase [Carbohydrate transport and metabolism]
- malS (b3571): alpha-amylase [Carbohydrate transport and metabolism]
- malG (b4032): maltose ABC transporter membrane subunit MalG [Inorganic ion transport and metabolism]
- malF (b4033): maltose ABC transporter membrane subunit MalF [Carbohydrate transport and metabolism]
- malE (b4034): maltose ABC transporter periplasmic binding protein [Inorganic ion transport and metabolism]
- malK (b4035): maltose ABC transporter ATP binding subunit [Inorganic ion transport and metabolism]
- lamB (b4036): maltose outer membrane channel/phage lambda receptor protein [Cell wall/membrane/envelope biogenesis]
- malM (b4037): maltose regulon periplasmic protein [Function unknown]
